microRNA set: Opa3
Species: Mus musculus
Database: miEAA, miRTarBase mature

microRNAs (11):
mmu-miR-129-2-3p, mmu-miR-1896, mmu-miR-1897-5p, mmu-miR-3057-5p, mmu-miR-743b-3p, mmu-miR-743a-3p, mmu-miR-3470b, mmu-miR-687, mmu-miR-129-1-3p, mmu-miR-139-3p, mmu-miR-3087-3p
